Relations of Homo sapiens PSMA6 in curated interaction databases, through Pathway Commons

PSMA6 interacts with ACTN4 (BioGRID) [PMID 26344197]; ADRM1 (IntAct/BioGRID/HPRD) [PMID 16990800, 19781552, 27114451, 35831314]; AGO2 (BioGRID) [PMID 35831314]; AGR2 (BioGRID) [PMID 30575818]; AKIRIN1 (BioGRID) [PMID 35271311]; AKIRIN2 (BioGRID) [PMID 34711951]; ALKBH4 (IntAct/BioGRID) [PMID 23145062]; AMBRA1 (BioGRID) [PMID 25499913]; AMFR (IntAct/BioGRID) [PMID 22119785]; ANKZF1 (BioGRID) [PMID 35271311]; AR (BioGRID) [PMID 32814769]; ARHGAP39 (BioGRID) [PMID 32203420]; ATG16L1 (BioGRID) [PMID 30196744]; ATP1A1 (BioGRID) [PMID 35681168]; ATP5F1B (BioGRID) [PMID 35831314]; ATXN2 (BioGRID) [PMID 35831314]; ATXN3 (BioGRID) [PMID 30455355]; AURKA (BioGRID) [PMID 23443559, 32989298]; BAG3 (BioGRID) [PMID 23824909]; BAP1 (BioGRID) [PMID 35446349]; BIRC3 (BioGRID) [PMID 30948266]; BOD1L1 (BioGRID) [PMID 35831314]; BRCA1 (BioGRID) [PMID 22990118]; BRD4 (BioGRID) [PMID 32416067]; BRME1 (IntAct/BioGRID) [PMID 25416956].
PSMA6 interacts with BUB1B (IntAct/BioGRID) [PMID 25852190]; C19orf47 (IntAct/BioGRID) [PMID 32296183]; CADM1 (IntAct/BioGRID) [PMID 25416956]; CALR (BioGRID) [PMID 35831314]; CAND2 (BioGRID) [PMID 26344197]; CANX (BioGRID) [PMID 35831314]; CAPZA1 (BioGRID) [PMID 26344197]; CAST (BioGRID) [PMID 22863883]; CCAR2 (BioGRID) [PMID 35831314]; CCDC6 (BioGRID) [PMID 35831314]; CCNA2 (BioGRID) [PMID 22158041]; CCNB1 (BioGRID) [PMID 22158041]; CCND1 (BioGRID) [PMID 22158041]; CCNE1 (BioGRID) [PMID 22158041]; CCNF (BioGRID) [PMID 22158041, 33729478]; CCT3 (BioGRID) [PMID 22939629]; CCT4 (BioGRID) [PMID 22939629]; CCT5 (BioGRID) [PMID 22939629]; CCT8 (BioGRID) [PMID 22939629]; CDK1 (BioGRID) [PMID 22158041]; CDK2 (BioGRID) [PMID 21319273, 22158041]; CDK4 (BioGRID) [PMID 22158041]; CEP85 (BioGRID) [PMID 26472760]; CFTR (IntAct/BioGRID) [PMID 26618866, 29924966, 36012204]; CHMP4C (BioGRID) [PMID 31586073].
PSMA6 interacts with COG3 (BioGRID) [PMID 35271311]; COPA (BioGRID) [PMID 35831314]; COPB1 (BioGRID) [PMID 35831314]; COPS2 (BioGRID) [PMID 19535905]; COPS5 (BioGRID) [PMID 16045761]; COX7C (BioGRID) [PMID 31536960]; CUL1 (IntAct/BioGRID) [PMID 16759355, 21145461]; CYLD (BioGRID) [PMID 27591049]; DCLRE1B (HPRD) [PMID 16990800]; DDB1 (BioGRID) [PMID 35831314]; DDI1 (BioGRID) [PMID 27114451]; DDI2 (BioGRID) [PMID 27114451]; DDRGK1 (BioGRID) [PMID 32807901]; DERL1 (BioGRID) [PMID 28137758]; DESI1 (BioGRID) [PMID 29666234]; DHRS9 (HPRD) [PMID 16990800]; DNAJA2 (BioGRID) [PMID 26344197]; DNAJB2 (BioGRID) [PMID 15936278]; DRG1 (BioGRID) [PMID 35831314]; DUX4 (IntAct/BioGRID) [PMID 26816005]; ECPAS (BioGRID) [PMID 20682791, 26344197, 35271311]; ECT2 (BioGRID) [PMID 22990118]; EEF1A1 (BioGRID) [PMID 22939629]; EIF1B (IntAct) [PMID 17353931]; EIF4G1 (BioGRID) [PMID 35831314].
PSMA6 interacts with ELOC (HPRD) [PMID 16990800]; ELP6 (BioGRID) [PMID 26344197]; EPB41 (IntAct) [PMID 17353931]; ERH (IntAct/BioGRID) [PMID 32296183]; ESR2 (BioGRID) [PMID 29509190]; EXOSC4 (BioGRID) [PMID 26344197]; EXOSC5 (BioGRID) [PMID 26344197]; EXOSC6 (BioGRID) [PMID 26344197]; EXOSC9 (BioGRID) [PMID 26344197]; EZH2 (BioGRID) [PMID 36517590]; FBXO11 (IntAct) [PMID 17353931]; FBXO7 (IntAct/BioGRID) [PMID 26496610, 27497298, 27503909]; FBXW7 (BioGRID) [PMID 29346117]; FGF11 (BioGRID) [PMID 28027390]; FKBP8 (BioGRID) [PMID 17573772]; FN1 (IntAct/BioGRID) [PMID 19738201]; FTSJ1 (IntAct) [PMID 17353931]; FZR1 (BioGRID) [PMID 33306668]; GABARAPL1 (IntAct) [PMID 20562859]; GAPVD1 (BioGRID) [PMID 35831314]; GPS1 (BioGRID) [PMID 16045761]; H3-3A (BioGRID) [PMID 36089195]; H3-3B (BioGRID) [PMID 36089195]; HEATR3 (BioGRID) [PMID 35831314]; HEXIM1 (BioGRID) [PMID 29845934].
PSMA6 interacts with HLA-B (IntAct) [PMID 17353931]; HLA-C (IntAct) [PMID 17353931]; HNRNPA2B1 (BioGRID) [PMID 22863883]; HSP90B1 (BioGRID) [PMID 35831314]; HSPA8 (BioGRID) [PMID 32687490]; HSPB1 (IntAct/BioGRID) [PMID 25277244]; HTRA4 (IntAct/BioGRID) [PMID 31470122]; HTT (IntAct/BioGRID) [PMID 25959826, 32814053]; HUWE1 (BioGRID) [PMID 25147182]; IKBKE (IntAct) [PMID 17353931]; IQCB1 (IntAct/BioGRID) [PMID 21565611]; ISG15 (BioGRID) [PMID 34599178]; ISY1 (BioGRID) [PMID 26344197]; ITGA4 (BioGRID) [PMID 22623428]; JUN (IntAct) [PMID 25609649]; KBTBD4 (BioGRID) [PMID 33417871]; KIF1B (BioGRID) [PMID 35831314]; KLF8 (IntAct/BioGRID) [PMID 35140242]; KRTAP4-2 (IntAct/BioGRID) [PMID 25416956]; LARP1 (BioGRID) [PMID 35831314]; LARP4 (BioGRID) [PMID 35831314]; LARP7 (BioGRID) [PMID 29845934]; LIG4 (BioGRID) [PMID 22990118]; LIMD2 (IntAct/BioGRID) [PMID 25416956]; LRRK2 (IntAct/BioGRID) [PMID 31046837].
PSMA6 interacts with MAF (BioGRID) [PMID 32842143]; MAP1B (BioGRID) [PMID 35777956]; MAP1LC3B (BioGRID) [PMID 27791183]; MAPT (IntAct) [PMID 35063084]; MBL2 (BioGRID) [PMID 33961781]; MCC (IntAct) [PMID 17353931]; MDM2 (IntAct) [PMID 22659184]; MEPCE (BioGRID) [PMID 29845934]; METTL14 (BioGRID) [PMID 36597993]; MFN2 (BioGRID) [PMID 32877691]; MID1 (BioGRID) [PMID 26748699]; MOB3C (BioGRID) [PMID 37536630]; MSH6 (HPRD) [PMID 16990800]; MYC (BioGRID) [PMID 29467282]; NAA35 (BioGRID) [PMID 35831314]; NAA40 (BioGRID) [PMID 33916271]; NAP1L1 (HPRD) [PMID 16990800]; NAPA (BioGRID) [PMID 35831314]; NEDD8 (BioGRID) [PMID 16503656, 30659753]; NELFE (BioGRID) [PMID 26344197]; NFX1 (BioGRID) [PMID 31059266]; NHLRC2 (BioGRID) [PMID 31594818]; NINL (BioGRID) [PMID 26485645]; NOS2 (BioGRID) [PMID 23438482]; NQO1 (BioGRID) [PMID 22793692].
PSMA6 interacts with NR2C2 (BioGRID) [PMID 30463901]; NTRK1 (BioGRID) [PMID 25921289]; PAAF1 (BioGRID) [PMID 35831314]; PARP1 (BioGRID) [PMID 35013556]; PAXIP1 (BioGRID) [PMID 22990118]; PELO (HPRD) [PMID 16990800]; PGK1 (BioGRID) [PMID 26344197]; PLEKHA4 (BioGRID) [PMID 31091453]; PLK1 (BioGRID/HPRD) [PMID 11205743]; POLR2A (BioGRID) [PMID 26344197]; POLR2L (IntAct/BioGRID) [PMID 32296183]; POMP (IntAct/BioGRID/HPRD) [PMID 17189198, 17948026, 35271311]; PPP2R5B (BioGRID) [PMID 35831314]; PPP3CA (BioGRID) [PMID 21420386]; PPT1 (BioGRID) [PMID 26217791]; PREX1 (IntAct/BioGRID) [PMID 32203420]; PRKAB1 (IntAct) [PMID 17353931]; PRKN (IntAct/BioGRID) [PMID 23503661, 25959826, 35256949]; PRMT1 (BioGRID) [PMID 34728620]; PRNP (IntAct/BioGRID) [PMID 29791485]; PSEN1 (IntAct/BioGRID) [PMID 25959826]; PSMA1 (IntAct/DIP/BioGRID/HPRD) [PMID 7811265, 10983987, 14733938, 15225636, 15887188, 17948026 and 11 more]; PSMA2 (IntAct/DIP/BioGRID/HPRD) [PMID 7811265, 10983987, 12376572, 14733938, 15225636, 15887188 and 15 more]; PSMA3 (IntAct/DIP/BioGRID/HPRD) [PMID 7811265, 9311996, 9451443, 15225636, 15887188, 16169070 and 15 more]; PSMA4 (IntAct/DIP/BioGRID) [PMID 9311996, 15225636, 16759355, 17948026, 19581590, 22863883 and 8 more].
PSMA6 interacts with PSMA5 (IntAct/DIP/BioGRID/HPRD) [PMID 7811265, 15225636, 15887188, 16990800, 17189198, 17948026 and 10 more]; PSMA7 (IntAct/DIP/BioGRID/HPRD) [PMID 7811265, 14733938, 15225636, 15887188, 16990800, 17948026 and 11 more]; PSMA8 (BioGRID) [PMID 22939629, 26344197]; PSMB1 (IntAct/DIP/BioGRID/HPRD) [PMID 7811265, 15887188, 16990800, 17948026, 22863883, 22939629 and 9 more]; PSMB10 (HPRD) [PMID 15887188]; PSMB2 (IntAct/DIP/BioGRID/HPRD) [PMID 7811265, 15887188, 17948026, 22863883, 22939629, 25599644 and 8 more]; PSMB3 (IntAct/DIP/BioGRID/HPRD) [PMID 7811265, 15887188, 17948026, 22863883, 22939629, 25599644 and 7 more]; PSMB4 (IntAct/DIP/BioGRID/HPRD) [PMID 7811265, 15887188, 17948026, 22863883, 22939629, 25599644 and 8 more]; PSMB5 (IntAct/DIP/BioGRID/HPRD) [PMID 7811265, 17948026, 22863883, 22939629, 25599644, 26344197 and 4 more]; PSMB6 (IntAct/DIP/BioGRID/HPRD) [PMID 7811265, 15887188, 17948026, 22863883, 22939629, 25599644 and 5 more]; PSMB7 (IntAct/DIP/BioGRID/HPRD) [PMID 7811265, 15887188, 16990800, 17948026, 22863883, 22939629 and 9 more]; PSMB8 (BioGRID/HPRD) [PMID 7811265, 15887188, 17948026, 22863883, 22939629, 26344197 and 2 more]; PSMB9 (IntAct/BioGRID/HPRD) [PMID 7811265, 15887188, 26186194, 26344197, 28514442, 30833792 and 1 more]; PSMC1 (IntAct/BioGRID/HPRD) [PMID 16045761, 16990800, 22939629, 26344197, 27342858, 29636472 and 3 more]; PSMC2 (IntAct/DIP/BioGRID/HPRD) [PMID 16990800, 19581590, 22939629, 26344197, 27342858, 29636472 and 3 more]; PSMC3 (IntAct/BioGRID/HPRD) [PMID 16990800, 22939629, 26344197, 27342858, 29636472, 30479383 and 2 more]; PSMC4 (IntAct/BioGRID/HPRD) [PMID 16990800, 22939629, 26344197, 27342858, 28292943, 29636472 and 3 more]; PSMC5 (IntAct/BioGRID/HPRD) [PMID 16990800, 22939629, 26344197, 27342858, 29636472, 30479383 and 2 more]; PSMC6 (IntAct/BioGRID/HPRD) [PMID 16990800, 22939629, 26344197, 27342858, 28292943, 29636472 and 2 more]; PSMD1 (IntAct/BioGRID) [PMID 19781552, 22939629, 26344197, 29636472, 30479383, 35271311 and 1 more]; PSMD10 (BioGRID) [PMID 35831314]; PSMD11 (IntAct/BioGRID/HPRD) [PMID 16990800, 22939629, 26344197, 29636472, 30479383, 35271311 and 1 more]; PSMD12 (IntAct/BioGRID/HPRD) [PMID 16990800, 22939629, 26344197, 29636472, 30479383, 35271311 and 1 more]; PSMD13 (IntAct/BioGRID/HPRD) [PMID 16990800, 17353931, 22939629, 26344197, 29636472, 30479383 and 2 more]; PSMD14 (IntAct/BioGRID) [PMID 17323924, 19781552, 22939629, 26344197, 27428775, 28821611 and 4 more].
PSMA6 interacts with PSMD2 (IntAct/BioGRID/HPRD) [PMID 16990800, 22939629, 26344197, 29636472, 30479383, 35271311 and 1 more]; PSMD3 (IntAct/BioGRID) [PMID 22939629, 26344197, 29636472, 30479383, 32296183, 35271311 and 1 more]; PSMD4 (IntAct/BioGRID/HPRD) [PMID 16990800, 19781552, 22939629, 26344197, 27114451, 29636472 and 3 more]; PSMD5 (BioGRID) [PMID 22939629, 26344197, 35831314]; PSMD6 (IntAct/BioGRID/HPRD) [PMID 16045761, 16990800, 17353931, 22939629, 26344197, 29636472 and 3 more]; PSMD7 (IntAct/DIP/BioGRID) [PMID 19581590, 22939629, 26344197, 29636472, 30479383, 35831314]; PSMD8 (IntAct/BioGRID) [PMID 22939629, 26344197, 29636472, 30479383, 35831314]; PSMD9 (BioGRID) [PMID 35831314]; PSME1 (BioGRID) [PMID 12419264, 22939629, 35271311, 35831314]; PSME2 (BioGRID) [PMID 22939629, 35831314]; PSME3 (BioGRID) [PMID 22939629, 35831314]; PSME3IP1 (BioGRID) [PMID 35271311]; PSME4 (BioGRID) [PMID 35271311]; PSMF1 (BioGRID) [PMID 35271311]; PSMG1 (BioGRID) [PMID 17189198, 35271311]; PSMG2 (BioGRID) [PMID 17189198, 33961781]; PSMG3 (BioGRID) [PMID 17189198]; PTCH1 (BioGRID) [PMID 26885983]; PTPN11 (BioGRID) [PMID 28675297]; PTPN2 (BioGRID) [PMID 28675297]; PYCR3 (BioGRID) [PMID 22863883]; RABGEF1 (BioGRID) [PMID 35831314]; RACGAP1 (IntAct/BioGRID) [PMID 32203420]; RAD23A (BioGRID/HPRD) [PMID 16990800, 19013454]; RAD23B (BioGRID/HPRD) [PMID 16990800, 27114451].
PSMA6 interacts with RAF1 (BioGRID) [PMID 36244648]; RANBP1 (BioGRID) [PMID 35271311]; RANBP9 (BioGRID) [PMID 34383978]; RB1CC1 (BioGRID) [PMID 34226595]; RBM39 (BioGRID) [PMID 28302793]; RBX1 (BioGRID) [PMID 16759355]; RCL1 (HPRD) [PMID 16990800]; RECQL4 (BioGRID) [PMID 29229926]; RIPK2 (IntAct) [PMID 17353931]; RITA1 (BioGRID) [PMID 35701858]; RNF113A (BioGRID) [PMID 35831314]; RNF170 (IntAct/BioGRID) [PMID 25416956]; RNF185 (BioGRID) [PMID 17558393]; RNF2 (BioGRID) [PMID 24457600]; RNF8 (BioGRID) [PMID 35831895]; RNH1 (BioGRID) [PMID 35831314]; RPP30 (BioGRID) [PMID 22863883]; RPP38 (BioGRID) [PMID 22863883]; RPS27A (DIP/BioGRID) [PMID 19581590, 35271311]; RPS3 (BioGRID) [PMID 35831314]; RTN1 (IntAct) [PMID 25543119]; RTP5 (IntAct/BioGRID) [PMID 25416956]; SEM1 (IntAct/BioGRID) [PMID 18775730, 30479383]; SERF2 (HPRD) [PMID 16990800]; SF3A1 (BioGRID) [PMID 22939629].
PSMA6 interacts with SGK1 (IntAct) [PMID 17353931]; SHARPIN (BioGRID) [PMID 28775156]; SIRPA (BioGRID) [PMID 19299420]; SKP1 (IntAct/BioGRID) [PMID 27705803]; SLC16A11 (IntAct) [PMID 28666119]; SLX1A (IntAct/BioGRID) [PMID 19596235]; SLX1B (IntAct/BioGRID) [PMID 19596235]; SMCO3 (IntAct/BioGRID) [PMID 32296183]; SNRPA1 (BioGRID) [PMID 22939629]; SOD1 (IntAct/BioGRID) [PMID 29128334]; SOX2 (BioGRID) [PMID 34732716]; SPOP (BioGRID) [PMID 32905556]; SQSTM1 (BioGRID) [PMID 27791183, 34385323]; SYVN1 (IntAct/BioGRID) [PMID 22119785]; TAL1 (IntAct/BioGRID) [PMID 35140242]; TARDBP (BioGRID) [PMID 22939629]; TBR1 (IntAct/BioGRID) [PMID 35140242]; TENT5C (BioGRID) [PMID 32963011]; TEPSIN (IntAct/BioGRID) [PMID 32296183]; TFE3 (IntAct) [PMID 17353931]; TIMP2 (IntAct) [PMID 17353931]; TIPARP (BioGRID) [PMID 35439318]; TNIP2 (BioGRID) [PMID 27609421]; TOP2A (BioGRID) [PMID 35271311]; TPM3 (BioGRID) [PMID 26344197].
PSMA6 interacts with TPM4 (BioGRID) [PMID 22939629, 35831314]; TRAF6 (IntAct) [PMID 17353931]; TRIM39 (IntAct/BioGRID) [PMID 25416956, 32296183]; TRIM67 (BioGRID) [PMID 36215168]; TSN (BioGRID) [PMID 35831314]; TSPYL1 (BioGRID) [PMID 32296183]; TXNL1 (BioGRID) [PMID 19781552, 35831314]; UBA52 (DIP/BioGRID) [PMID 19581590, 35271311]; UBB (IntAct/DIP/BioGRID) [PMID 19581590, 30479383, 35271311]; UBC (IntAct/DIP/BioGRID) [PMID 16196087, 19581590, 30659753, 35271311]; UBD (BioGRID) [PMID 16707496, 22072791]; UBE2M (BioGRID) [PMID 28581483]; UBE3A (BioGRID/HPRD) [PMID 10983987, 22645313, 29426014, 30257870, 35831314]; UBE3C (BioGRID) [PMID 35271311]; UBQLN1 (BioGRID/HPRD) [PMID 10983987, 19822669, 27114451]; UBQLN2 (BioGRID/HPRD) [PMID 10983987, 26075709, 27114451, 27477512, 35831314]; UBQLN4 (BioGRID) [PMID 29666234]; UBXN4 (BioGRID) [PMID 19822669]; UCHL5 (IntAct/BioGRID) [PMID 16990800, 18922472, 19490896, 34761751, 35271311]; UFL1 (BioGRID) [PMID 32807901]; UNKL (BioGRID) [PMID 32460013]; USP14 (IntAct/BioGRID) [PMID 19615732, 30425250, 31740976, 31901637]; USP4 (BioGRID) [PMID 23022198]; USP53 (IntAct/BioGRID) [PMID 19615732]; VCAM1 (IntAct/BioGRID) [PMID 19738201, 22623428].
PSMA6 interacts with VCP (BioGRID) [PMID 19822669, 31536960, 35831314]; VHL (IntAct) [PMID 17353931]; VIRMA (BioGRID) [PMID 29507755]; WDR11 (BioGRID) [PMID 26344197]; XBP1 (IntAct/BioGRID) [PMID 19941857]; XPOT (BioGRID) [PMID 35831314]; YWHAG (BioGRID) [PMID 35831314]; ZBTB44 (IntAct/BioGRID) [PMID 25416956]; ZKSCAN4 (IntAct/BioGRID) [PMID 32296183]; ZNF197 (HPRD) [PMID 7811265, 15225636, 15887188, 17948026]; ZNF596 (IntAct/BioGRID) [PMID 32296183]; ZNF598 (BioGRID) [PMID 28685749]; ZRANB1 (BioGRID) [PMID 35944360].
PSMA6 is in a complex with ADRM1 (IntAct) [PMID 14681455, 19489727, 29636472]; PSMA1 (IntAct/CORUM) [PMID 7811265, 10983987, 11676531, 11812135, 14681455, 19489727 and 1 more]; PSMA2 (IntAct/CORUM) [PMID 7811265, 10983987, 11676531, 11812135, 14681455, 19489727 and 1 more]; PSMA3 (IntAct/CORUM) [PMID 7811265, 11676531, 11812135, 14681455, 19489727, 29636472]; PSMA4 (IntAct/CORUM) [PMID 7811265, 11676531, 11812135, 14681455, 19489727, 29636472]; PSMA5 (IntAct/CORUM) [PMID 7811265, 11676531, 11812135, 14681455, 19489727, 29636472]; PSMA7 (IntAct/CORUM) [PMID 7811265, 11676531, 11812135, 14681455, 19489727, 29636472]; PSMB1 (IntAct/CORUM) [PMID 7811265, 11676531, 11812135, 14681455, 19489727, 29636472]; PSMB2 (IntAct/CORUM) [PMID 7811265, 11676531, 11812135, 14681455, 19489727, 29636472]; PSMB3 (IntAct/CORUM) [PMID 7811265, 11676531, 11812135, 14681455, 19489727, 29636472]; PSMB4 (IntAct/CORUM) [PMID 7811265, 11676531, 11812135, 14681455, 19489727, 29636472]; PSMB5 (IntAct/CORUM) [PMID 7811265, 11676531, 11812135, 14681455, 19489727, 29636472]; PSMB6 (IntAct/CORUM) [PMID 7811265, 11676531, 11812135, 14681455, 19489727, 29636472]; PSMB7 (IntAct/CORUM) [PMID 7811265, 11676531, 11812135, 14681455, 19489727, 29636472]; PSMC1 (IntAct/CORUM) [PMID 11676531, 11812135, 14681455, 19489727, 29636472]; PSMC2 (IntAct/CORUM) [PMID 11676531, 11812135, 14681455, 19489727, 29636472]; PSMC3 (IntAct/CORUM) [PMID 11676531, 11812135, 14681455, 19489727, 29636472]; PSMC4 (IntAct/CORUM) [PMID 11676531, 11812135, 14681455, 19489727, 29636472]; PSMC5 (IntAct/CORUM) [PMID 11676531, 11812135, 14681455, 19489727, 29636472]; PSMC6 (IntAct/CORUM) [PMID 11676531, 11812135, 14681455, 19489727, 29636472]; PSMD1 (IntAct/CORUM) [PMID 11676531, 14681455, 19489727, 29636472]; PSMD10 (CORUM) [PMID 11676531]; PSMD11 (IntAct/CORUM) [PMID 11676531, 14681455, 19489727, 29636472]; PSMD12 (IntAct/CORUM) [PMID 11676531, 14681455, 19489727, 29636472]; PSMD13 (IntAct/CORUM) [PMID 11676531, 11812135, 14681455, 19489727, 29636472].
PSMA6 is in a complex with PSMD14 (IntAct/CORUM) [PMID 11676531, 14681455, 19489727, 29636472]; PSMD2 (IntAct/CORUM) [PMID 11676531, 14681455, 19489727, 29636472]; PSMD3 (IntAct/CORUM) [PMID 11676531, 14681455, 19489727, 29636472]; PSMD4 (IntAct/CORUM) [PMID 11676531, 11812135, 14681455, 19489727, 29636472]; PSMD5 (CORUM) [PMID 11676531]; PSMD6 (IntAct/CORUM) [PMID 11676531, 14681455, 19489727, 29636472]; PSMD7 (IntAct/CORUM) [PMID 11676531, 14681455, 19489727, 29636472]; PSMD8 (IntAct/CORUM) [PMID 11676531, 14681455, 19489727, 29636472]; PSMD9 (CORUM) [PMID 11676531]; PSME1 (CORUM) [PMID 11676531]; PSME2 (CORUM) [PMID 11676531]; PSME3 (CORUM) [PMID 7811265]; SEM1 (IntAct) [PMID 14681455, 19489727, 29636472]; UBE3A (CORUM) [PMID 10983987]; UBQLN1 (CORUM) [PMID 10983987]; UBQLN2 (CORUM) [PMID 10983987].